Organism: Macaca mulatta
Source: Gene Ontology annotations
Aspect: biological process
Evidence codes: IBA biological aspect of ancestor; IEA electronic annotation

Genes annotated directly (2):
- CCDC66 (coiled-coil domain containing 66): involved in, IEA
- CEP290 (centrosomal protein 290): involved in, IBA

GO term: ciliary transition zone assembly
The aggregation, arrangement and bonding together of a set of components to form a ciliary transition zone.
Identifier: GO:1905349
Synonyms: cilial transition zone assembly; cilial transition zone formation; ciliary transition zone formation; cilium transition zone assembly; cilium transition zone formation
Parent terms: is a cellular component assembly; part of cilium assembly
